TG(15:0/20:2n6/20:3n6)
Homo sapiens, Harmonizome dataset HMDB Metabolites of Enzymes

Link: http://www.hmdb.ca/metabolites/HMDB43470
Set type: metabolite
Association: protein-metabolite associations by manual literature curation
Measurement: association by literature curation

Genes (34):
MOGAT2 CPT1A LIPG SLC27A1 DGAT1 APOC3 PNPLA3 APOB LIPA CPT2 CEL CETP CPT1B PLB1 APOA1 MOGAT1 LPL PNPLA4 P4HB CD36 DGAT2 PNLIPRP2 APOA5 LIPF PNLIP
LIPC LIPE MTTP APOA4 PNLIPRP1 MGLL CES1 APOE MOGAT3
